# MIER2

Organism: Homo sapiens
Source: Harmonizome dataset Pathway Commons Protein-Protein Interactions
Set type: interacting protein
Association: protein-protein associations from low-throughput or high-throughput protein-protein interaction data
Measurement: association by data aggregation

mesoderm induction early response 1, family member 2.  (NCBI Entrez Gene Database, 54531)

Genes (94):
WDR5, RBBP4, KDM5A, KPNA1, CHD3, SAP30L, BCL11B, PWWP2A, KDM1A, ZNF827, ZNF592, GATAD1, HDIP1, ZNF609, PFDN5, BRMS1L, TRERF1, CHD4, ZMYM2, CTBP1, VBP1, BBX, BEND3, PHF12, BCL11A,
SAP30, SIN3A, ARID5B, KPNA6, KPNA4, MIDEAS, MTA3, MIER1, ZNF521, ZMYM3, IDH2, SAP130, EMSY, WIZ, CDYL, ING2, DNTTIP1, ZNF516, RB1, RREB1, ZNF512B, ACADM, GSE1, RCOR1, RERE,
MBD3, ZNF687, ESD, TRMT61A, SINHCAF, MIER3, CSNK2B, SIN3B, GATAD2A, NDN, MBD2, ZNF217, CDK2AP1, ADH5, PFDN6, ARID4B, HMG20B, HDAC2, SUDS3, TBL1XR1, ING1, ZBTB2, RCOR2, EHMT1, ZMYND8,
MTA1, ADNP, MTA2, CDK2AP2, CSNK2A1, IKZF2, IKZF1, HMG20A, GATAD2B, EHMT2, PHF21A, BRMS1, PFDN2, KPNA3, ARID4A, RCOR3, RBBP7, HDAC1, TNRC18

Link: http://www.ncbi.nlm.nih.gov/gene/54531
